# ZNF69

Organism: Homo sapiens
Source: miEAA, miRTarBase mature

microRNAs (15):
hsa-miR-1827, hsa-miR-1910-3p, hsa-miR-2467-3p, hsa-miR-3612, hsa-miR-4254, hsa-miR-4308, hsa-miR-4443, hsa-miR-4722-5p, hsa-miR-4768-3p, hsa-miR-504-5p, hsa-miR-5192, hsa-miR-6165, hsa-miR-650, hsa-miR-6511a-5p, hsa-miR-6732-3p
